Organism: Homo sapiens
Source: Orphanet rare diseases and associated genes

Associated genes (1):
- SIM1 (SIM bHLH transcription factor 1): disease-causing germline mutation(s) (loss of function), PMID:23778136 PMID:23778139

Disease: Obesity due to SIM1 deficiency
A rare, genetic form of obesity characterized by severe early-onset obesity, hyperphagia, and variable presence of cognitive impairment and behavioral disorder, including autistic spectrum behavior, impaired concentration and memory deficit. Some patients present with Prader-Willi-like features such as hypotonia, developmental delay, intellectual disability, short stature, hypopituitarism and dysmorphic facial features.
Identifier: ORPHA:369873
Parent terms: is a Genetic non-syndromic obesity
